Disease: ichthyosis vulgaris
Species: Xenopus tropicalis
Database: Alliance of Genome Resources disease annotations
Description: An ichthyosis that has material basis in heterozygous mutation in the filaggrin gene (FLG) on chromosome 1q21 and is characterized by dead skin cells accumulate in thick, dry scales on your skin's surface.
Identifier: DOID:1702
Synonyms: ichthyosis simplex; ichthyosis simplices
Parent terms: is a autosomal dominant disease; is a ichthyosis; is a Genetic Skin Diseases
Evidence codes: IEA electronic annotation

Associated genes (1):
- lbr (lamin B receptor): implicated via orthology, IEA based on Lbr (Mmu)
